Organism: Homo sapiens
Source: Enrichr library CellMarker Augmented 2021
Set type: marker genes of a cell type
Resource: http://biocc.hrbmu.edu.cn/CellMarker/

Genes (99):
GIMAP4, CELF2, MS4A14, FCGR3A, LILRB2, LCP2, GBP4, C1QA, MYO1F, IL16, LST1, TFEC, C1orf162, GAB3, P2RY13, GIMAP8, MNDA, TNFRSF1B, CX3CR1, WDFY4, FCGR2B, GIMAP1, C1QB, HLA-DPA1, PLEK,
NCAM1, CD53, CD300A, PECAM1, MS4A7, CD163, AIF1, GIMAP6, FCER1G, CD93, EVI2B, EVI2A, RCSD1, MPEG1, F13A1, IL10RA, NCKAP1L, IKZF1, HAVCR2, AOAH, TAGAP, GMFG, FCGR2C, CSF3R, FGR,
CD34, GIMAP7, STAB1, SPI1, ZEB2, BIN2, HLA-DRA, N4BP2L1, SAMSN1, ITGAX, CYTH4, SIGLEC9, ARHGEF6, PARVG, GIMAP5, JAML, ARHGAP9, CD4, LAIR1, HCK, ARHGAP25, MS4A6A, FLI1, HLA-DPB1, HBB,
HCLS1, ELMO1, ABI3, MS4A4A, FGL2, SASH3, SELP, P2RY14, PRKCB, SLA, PIK3CG, CSF2RB, PTPRC, LAPTM5, C3AR1, TYROBP, RNASE6, SNX20, LILRB4, CYBB, CSF1R, SH2D3C, VSIG4, CD84

Gene set: Adventitial cell:Skeletal Muscle
